GOBP_MULTIVESICULAR_BODY_SORTING_PATHWAY
Mus musculus, MSigDB 2026.2.Mm, GO biological process

multivesicular body sorting pathway

Exact source: GO:0071985

Members (35):
- Ptpn23 (protein tyrosine phosphatase, non-receptor type 23)
- Vcp (valosin containing protein)
- Vps28 (vacuolar protein sorting 28)
- Mvb12a (multivesicular body subunit 12A)
- Rilp (Rab interacting lysosomal protein)
- Lyst (lysosomal trafficking regulator)
- Chmp4b (charged multivesicular body protein 4B)
- Chmp2b (charged multivesicular body protein 2B)
- Stam (signal transducing adaptor molecule (SH3 domain and ITAM motif) 1)
- Snx32 (sorting nexin 32)
- Exph5 (exophilin 5)
- Chmp4c (charged multivesicular body protein 4C)
- Chmp1b2 (charged multivesicular body protein 1B2)
- Vps25 (vacuolar protein sorting 25)
- Chmp7 (charged multivesicular body protein 7)
- Pdcd6ip (programmed cell death 6 interacting protein)
- Vps4a (vacuolar protein sorting 4A)
- Rab27b (RAB27B, member RAS oncogene family)
- Chmp3 (charged multivesicular body protein 3)
- Vps36 (vacuolar protein sorting 36)
- Chmp1a (charged multivesicular body protein 1A)
- Laptm4b (lysosomal-associated protein transmembrane 4B)
- Vps4b (vacuolar protein sorting 4B)
- Sytl4 (synaptotagmin-like 4)
- Chmp2a (charged multivesicular body protein 2A)
- Rufy4 (RUN and FYVE domain containing 4)
- Chmp5 (charged multivesicular body protein 5)
- Rab27a (RAB27A, member RAS oncogene family)
- Snf8 (SNF8, ESCRT-II complex subunit, homolog (S. cerevisiae))
- Ubxn6 (UBX domain protein 6)
- Vta1 (vesicle (multivesicular body) trafficking 1)
- Dennd10 (DENN domain containing 10)
- Chmp6 (charged multivesicular body protein 6)
- Chmp1b (charged multivesicular body protein 1B)
- Sort1 (sortilin 1)
